Set: HUNS1 HAEMATOPOIETIC AND LYMPHOID TISSUE
Species: Homo sapiens
Database: Enrichr library Cancer Cell Line Encyclopedia
Set type: genes highly expressed in a cancer cell line relative to other lines
Resource: https://portals.broadinstitute.org/ccle/home

Genes (338):
SP140 LOC400620 LOC150197 SLC25A41 LOC143188 ASPA LOC100506047 IGHV4-31 GVINP1 PIK3R5 MGAT5 KCNC2 CCDC172 CD86 GARIN5B LPAL2 SPIC PGBD4 VWA3B LINC00158 LINC00528 TP73 KPLCE TMEM266 LOC100289251
TNFRSF13C PSMA8 ZNF81 ITGB7 AGRP HBE1 DEFB129 NPHP3-AS1 TNFSF11 H3C7 ADAM18 LOC100507000 BARHL1 C20orf181 AQP2 SGCZ LOC100506236 LOC284865 HLA-DOA SPMIP9 IQCF3 DZANK1 NR1I3 TBX22 OR7C2
FERD3L CD48 SLC2A4 MIR4500HG TMEM143 OTOGL PIK3R6 PZP LOC100505709 TMSB4Y TNFSF14 LOC400958 XIRP2 LRRC3 SEC14L3 ADAM30 MS4A1 RLN3 ST8SIA1 NR6A1 PCDH17 UGT2B17 DNAJC5B TRAT1 PDCD1
NRG4 HLA-DQB1 OR1D2 LOC283738 LOC285847 CD5L ACTL7A ELOA2 SLAMF6 LOC100507114 TRIM69 AVPR1B AA06 MC3R TRAF1 PPP1R2C OR51B4 GRM4 LOC100505903 CDH8 LTA TLR10 C16orf82 LOC100506997 ENTPD1
CIMAP1B SELL EGFEM1P SERPINB10 FMO3 VWF ASIC5 CCL16 SSX1 PRG3 A4GNT IL12B SCARNA17 UNC13C MARCHF10 LINC00308 CCL25 CST9L H4C4 PLEKHG7 IGKC SLC9A3 DNAAF8 DNASE1L3 ABCD2
LOC100507330 CLECL1 KRTAP4-5 GPR78 MRM1 TMC2 CLIC6 FAM133A ZDHHC19 PPEF2 IKZF2 ZBTB32 KRT85 PCDHB1 GRAP2 OR14J1 NEU2 SLC34A3 KIF2B DRD3 ZSCAN1 SLAMF7 ATP2A1 PTAFR CRX
ADGRE1 SLC25A45 HPYR1 ZNF843 LOC100130100 LOC100506128 TEX26 TLR7 TRMT44 CD300LG GLT1D1 SIDT1 C20orf141 CACNA1E LOC100507570 LINC00347 LHFPL1 LY6G6E MGC27382 ASCL3 PAX5 APOBEC3D RPL3L LOC200772 MCOLN2
PCBP1-AS1 DCST1 P2RY10 MROCKI IHO1 NANOS2 CCR10 OR51B2 CD80 HHLA1 ZFAT C20orf202 GARIN6 LOC728175 RGS8 FSD1L CNBD1 SLAMF1 SLC6A11 BTLA RGSL1 LOC388387 ICOSLG GPR63 LY86
MAP3K10 CHST4 EBI3 LOC100507007 TBC1D21 HLA-DOB TMEM277P FAM170B EOMES CRYBB3 LOC100507480 KCNIP2 CLEC4C RBM12B-AS1 OR8D2 FCGR2B LOC100506907 KDM8 PTGER1 CCDC141 SNX11 F5 GARIN1B DLEC1 PRB4
HLA-DQB2 IL12RB1 H3C3 PKHD1L1 OR3A3 SLCO5A1 NPAP1 OTP NEU3 H1-7 CCT8L2 HK3 LRRC74A APOA4 WWTR1-AS1 ODF4 KCNK16 PVRIG ESPNL SLC25A2 RNASE11 BCL2L10 LOC100507362 CIB4 IL2RB
OMP CCDC102B LOC253573 ADARB2 CCDC33 ZBTB20-AS1 FLJ40288 CCR7 HTR1B TNFRSF8 SMG7-AS1 LYLDT1 SFTPC OR6B1 UBD SOFU1 MSC LOC286442 HAAO KCNMB1 CR2 HMX2 KCNG2 MYO1H LOC100505758
CACNG5 ITIH1 MNDA LOC100131733 ANGPT4 AMELY KCNH4 TNFRSF17 FCER2 GPR84 LOC284276 TNFRSF13B CBARP PRSS54 FCRL4 LOC100506459 XK GPR183 LINC00311 RAB39A IL4I1 GPR32 LOC100128946 CLEC2D KIAA1328
TTN DDX31 GPR55 CYSLTR1 NEUROG2 GPM6A CLYBL STAG3 C8orf74 LOC100507466 TEX38 POM121L2 OFCC1 ZNF324B CAPN6 GCSAM OR2W1 SIGLEC1 CNTNAP4 LOC339807 PILRA MIR155HG TNIP3 SCRT1 ADPRH
LIPI LOC100506972 NOL4 SLC6A4 LOC285593 CDX4 TSGA13 FLNB-AS1 H3C11 CTNNA2 OR51M1 CA7 TAS2R1
